Organism: Caenorhabditis elegans
Source: WormBase anatomy annotations

Genes expressed here (36):
- acc-2 (Acetylcholine-gated chloride channel subunit acc-2): uncertain, WBPaper00060815
- add-1 (Adducin-related protein 1;Class II aldolase/adducin N-terminal domain-containing protein): WBPaper00040733
- aptf-1 (Transcription factor aptf-1): WBPaper00044407 | enriched, WBPaper00061340
- ckr-1 (G-protein coupled receptors family 1 profile domain-containing protein): WBPaper00062141; WBPaper00062494
- eat-4 (Major facilitator superfamily (MFS) profile domain-containing protein;putative vesicular glutamate transporter eat-4): WBPaper00044482; WBPaper00060815 | enriched, WBPaper00061340
- efn-2 (Ephrin RBD domain-containing protein): WBPaper00044067
- exc-7 (RRM domain-containing protein): WBPaper00058767
- flp-20 (FMRF-Like Peptide): WBPaper00024197
- frpr-14 (G-protein coupled receptors family 1 profile domain-containing protein): WBPaper00062108 | enriched, WBPaper00061340
- glr-1 (Glutamate receptor 1): WBPaper00004567; WBPaper00002308; WBPaper00060815 | enriched, WBPaper00061340
- glr-2 (Glutamate receptor 2): WBPaper00004567; WBPaper00024385; WBPaper00060815 | enriched, WBPaper00061340
- glr-5 (GLutamate Receptor family (AMPA)): WBPaper00004567; WBPaper00055481 | enriched, WBPaper00061340
- hst-6 (Heparan-sulfate 6-O-sulfotransferase): WBPaper00049369
- inx-1 (Innexin): WBPaper00034741
- lgc-38 (Gamma-aminobutyric acid receptor subunit beta): WBPaper00050266
- lgc-57 (Glycine receptor subunit beta-type 4): WBPaper00015370; WBPaper00060815 | enriched, WBPaper00061340
- lim-7 (LIM/homeobox protein lim-7): WBPaper00060123 | enriched, WBPaper00061340
- lin-41 (Protein lin-41): WBPaper00061922
- mgl-2 (G-protein coupled receptors family 3 profile domain-containing protein): WBPaper00056619
- mod-1 (Serotonin-gated chloride channel mod-1): WBPaper00032881; WBPaper00040967; WBPaper00041535
- ncam-1 (NCAM (neural cell adhesion molecule) homolog): WBPaper00033047
- nlp-3 (Neuropeptide-Like Protein): WBPaper00056096
- npr-9 (Galanin-like G-protein coupled receptor npr-9): WBPaper00031455 | enriched, WBPaper00061340
- odr-2 (Homolog of Odr-2 (Two);Protein quiver;Protein sleepless): WBPaper00004498; WBPaper00060815 | enriched, WBPaper00061340
- rig-1 (neuRonal IGCAM): WBPaper00033047
- rig-6 (Contactin rig-6): WBPaper00033047
- ser-4 (G-protein coupled receptors family 1 profile domain-containing protein): WBPaper00041535; WBPaper00062573
- snet-1 (Protein snet-1): WBPaper00037677 | enriched, WBPaper00061340
- srh-11 (Serpentine Receptor, class H): WBPaper00053510
- tab-1 (Homeobox domain-containing protein): WBPaper00023035; WBPaper00060123; WBPaper00060815 | enriched, WBPaper00061340
- tax-6 (Serine/threonine-protein phosphatase 2B catalytic subunit): WBPaper00005148 | enriched, WBPaper00061340
- unc-42 (Homeobox protein unc-42): WBPaper00060123; WBPaper00061549 | enriched, WBPaper00061340
- unc-47 (Vesicular GABA transporter): uncertain, WBPaper00050266
- unc-62 (Homeobox protein unc-62): WBPaper00060123 | enriched, WBPaper00061340
- wrk-1 (Ig-like domain-containing protein): WBPaper00033047 | enriched, WBPaper00061340
- zag-1 (Zinc finger E-box-binding homeobox protein zag-1): WBPaper00055360; WBPaper00060123

Genes expressed here: WBPaper00060123 (16):
ceh-100, ceh-18, ceh-20, ceh-21, ceh-30, ceh-38, ceh-39, ceh-41, ceh-44, ceh-48, ceh-58, ceh-74, ceh-82, ceh-88, ceh-89, zfh-2

Genes expressed here: enriched, WBPaper00061340 (282):
aakg-3, abts-1, acc-1, acr-12, acy-1, aex-6, anoh-2, apt-9, aqp-7, atgp-2, atln-2, B0280.11, B0286.1, B0457.6, B0563.6, C05D12.7, C05E11.3, C09G1.4, C09G5.13, C10C6.7, C10E2.2, C14A11.5, C17G10.3, C17H12.12, C17H12.3,
C23H3.9, C26D10.6, C29H12.6, C31H1.1, C31H5.5, C35C5.10, C36C5.12, C36C5.4, C45G9.8, C50D2.2, C50D2.6, C50E3.6, C54E10.6, C55C3.8, cab-1, cal-2, cal-7, calf-1, casy-1, cccp-1, ccdc-149, cdh-8, cdka-1, ceh-62, cest-3,
cla-1, cmd-1, cmk-1, cmtr-1, cnnm-3, col-68, cpd-2, cpx-1, ctbp-1, D1014.2, D2023.3, die-1, dkf-2, dmsr-8, dop-5, dsl-4, dyc-1, eat-16, egl-21, egl-3, eva-1, F07H5.7, F10E7.9, F11F1.1, F11F1.8,
F15G9.1, F16B3.3, F16F9.1, F19D8.2, F20D6.5, F28E10.1, F29A7.4, F32D1.3, F32D8.15, F33A8.7, F35H12.6, F36D4.4, F36G3.3, F36H1.11, F36H1.3, F39H12.3, F43C9.2, F46G11.4, F46H5.3, F53F8.6, F54B3.2, F54E4.3, F55C10.5, F55G11.7, F56F10.2,
fbxb-34, fbxc-20, fem-1, fmi-1, fox-1, frm-3, frm-8, ftt-2, gar-2, gcy-28, glb-23, gna-2, gogo-1, gopc-1, gpa-7, gpc-2, gpr-158, H01G02.3, H10D18.1, hil-7, ida-1, imph-1, irx-1, jkk-1, jnk-1,
K02F2.5, K04F10.1, K08C9.5, K08E5.1, K08E7.6, K12H6.4, K12H6.9, kcnl-2, klp-4, lap-2, lec-3, lgc-47, lido-1, lin-2, lin-33, lntl-1, lron-12, lron-13, M01E5.1, M03C11.1, mab-21, max-1, mctp-1, mec-9, mfsd-6,
mfsd-8.2, mnr-1, mpz-1, mtm-6, nanp-1, nca-2, neto-1, nlf-1, nlp-14, nlp-15, nlp-18, nlp-55, nlp-56, nmtn-1, npr-13, nrsn-1, nssp-33, nssp-48, nssp-84, pbo-6, pgal-1, pghm-1, pkc-1, pkc-2, plx-2,
pmr-1, pod-1, ptb-1, qui-1, R03H10.2, R07A4.2, R07E4.1, R12B2.8, R12G8.1, R13H4.5, R74.8, rab-19, rabi-1, rga-9, rgs-6, ric-19, ric-4, rig-5, rimb-1, rskn-1, sad-1, saeg-1, sbt-1, seb-3, sipa-1,
slc-17.1, snt-1, snt-4, sol-1, sol-2, spat-2, spig-12, sprr-1, srh-22, srlf-10, srlf-9, stg-2, sto-5, swah-1, syg-1, T05C1.2, T10B5.4, T27A10.2, T28D9.1, tag-180, tbc-18, tbc-7, tent-5, tpan-1, tppp-1,
tps-1, trp-1, tsp-14, tsp-20, twk-29, twk-35, tyr-1, unc-1, unc-10, unc-14, unc-24, unc-38, unc-41, unc-53, unc-76, unc-77, unc-79, unc-9, vhp-1, W01F3.2, W02C12.2, W05E10.5, W05H12.1, W10C4.1, Y106G6G.2,
Y106G6G.4, Y116F11A.3, Y116F11A.6, Y17G7B.22, Y34D9A.8, Y37D8A.4, Y37D8A.6, Y39A3B.1, Y41C4A.17, Y47A7.2, Y53F4B.20, Y54E10BL.3, Y54G2A.26, Y57G11C.1130, Y57G11C.22, Y57G11C.38, Y61A9LA.12, Y67D8C.9, Y73F8A.5, Y97E10C.1, ZC334.12, ZC443.3, ZC443.4, ZC487.1, ZC581.10,
ZC581.2, ZC581.3, zig-1, ZK512.11, ZK742.6, ZK813.4, znf-474

Structure: AIBR
Amphid interneuron
Identifier: WBbt:0003984
Parent terms: is a lateral ganglion right neuron; is a head neuron; is a AIB; is a embryonic cell
